Hymenolepiasis
Homo sapiens, Enrichr library Rare Diseases AutoRIF ARCHS4 Predictions

Set type: genes associated with a disease
Resource: https://amp.pharm.mssm.edu/geneshot/

Genes (200):
LGMN MYO1G C1QA SOCS1 C5AR1 AP5B1 TYROBP LILRB5 ELF4 FMNL1 MVP MAPKAPK2 RPS6KA1 ARRB2 TLR8 THEMIS2 ITGAX TRIM25 ARHGAP27 PLAUR PSAP ZC3H12A NOD2 GBP2 IRF1
OGFR SPI1 CD4 SOCS3 GMIP UNC93B1 SBNO2 IFIH1 LAPTM5 TLR2 TNFRSF1B GRN TCIRG1 TNFRSF14 PILRA OSCAR PRKCD FERMT3 STAT5A KMO LILRB4 RAB7B TRAF1 CCR1 MGAT1
HELZ2 TMBIM1 TNFAIP8 STXBP2 IL6R CREG1 AOAH GPR84 RELB HCK CXCL16 SLAMF1 SLAMF7 TNFSF9 IFNGR2 MOB3C TNF CH507-9B2.1 GPR132 LGALS9 PLEKHO1 EMILIN2 NCF2 CD68 PTPN1
SIGLEC1 MAN2B1 MYO9B CEBPB PARP12 CTSZ TNFAIP2 STX11 TBXAS1 TMEM127 GPSM3 LILRB2 ACSL1 HCLS1 PLEKHO2 ICAM1 C1QC ARAP1 CXCL3 NFKB2 AQP9 IRF7 IRF5 CYTH1 ADGRE2
PFKFB3 SQOR PTPN6 ABCD1 FOLR2 SIRPA MMP19 FCGRT MAP2K3 CCRL2 CYTH4 CTSS SLC7A7 HLA-B ELL STAB1 IL27 CD163 CCR5 CASP5 EFHD2 CD40 IFI35 TICAM1 DHX58
RNF19B SLC15A3 TYMP NFKB1 IRAK2 SIGLEC9 SUSD6 IER3 GRAMD1A STK40 CHMP4B C3AR1 ARSA SECTM1 LILRB3 APOBR IL1RN IL1B MSC LAP3 OASL SLC2A6 NCKAP1L SRC CD274
LCP2 SH3BP1 NFKBIE VASP CYBA LYN LILRB1 HLA-DRB1 TAP1 ACOD1 SLC43A2 TNIP1 PARP10 TOM1 ANXA11 PIM3 BCL3 NCF1 ADORA2A FCER1G SPHK1 EHD1 MX2 ADA2 CTSB
CTSH FLVCR2 NIPAL4 GM2A NPL PPP1R18 HLA-A IFI30 CSF1R LACTB FFAR3 CD14 PIK3R5 PIK3AP1 RHOG LITAF FTL IL10RA AMPD3 VAV1 IL15RA KCNQ1 NINJ1 PML NCF1C
